Organism: Homo sapiens
Source: Harmonizome dataset COMPARTMENTS Text-mining Protein Localization Evidence Scores
Set type: cellular component
Association: protein-cellular component associations from automated text-mining of biomedical literature
Measurement: association by text-mining

Genes (141):
- MBP (myelin basic protein)
- MAG (myelin associated glycoprotein)
- PLP1 (proteolipid protein 1)
- PMP22 (peripheral myelin protein 22)
- MPZ (myelin protein zero)
- MOG (myelin oligodendrocyte glycoprotein)
- CNP (2',3'-cyclic nucleotide 3' phosphodiesterase)
- GALC (galactosylceramidase)
- CNTNAP1 (contactin associated protein 1)
- GAL3ST1 (galactose-3-O-sulfotransferase 1)
- GJB1 (gap junction protein beta 1)
- MAL (mal, T cell differentiation protein (MAL blood group))
- KCNA2 (potassium voltage-gated channel subfamily A member 2)
- MARCHF7 (membrane associated ring-CH-type finger 7)
- PLLP (plasmolipin)
- NFASC (neurofascin)
- MOBP (myelin associated oligodendrocyte basic protein)
- NRG1 (neuregulin 1)
- OPALIN (oligodendrocytic myelin paranodal and inner loop protein)
- PRX (periaxin)
- MTMR2 (myotubularin related protein 2)
- QKI (QKI, KH domain containing RNA binding)
- UGT8 (UDP glycosyltransferase 8)
- EPB41L2 (erythrocyte membrane protein band 4.1 like 2)
- GJC2 (gap junction protein gamma 2)
- FYN (FYN proto-oncogene, Src family tyrosine kinase)
- CLDN11 (claudin 11)
- FA2H (fatty acid 2-hydroxylase)
- KCNA1 (potassium voltage-gated channel subfamily A member 1)
- SBF2 (SET binding factor 2)
- GJC3 (gap junction protein gamma 3)
- B3GAT1 (beta-1,3-glucuronyltransferase 1)
- ABCA2 (ATP binding cassette subfamily A member 2)
- OMG (oligodendrocyte myelin glycoprotein)
- ERMN (ermin)
- POU3F1 (POU class 3 homeobox 1)
- EGR2 (early growth response 2)
- CA2 (carbonic anhydrase 2)
- DHH (desert hedgehog signaling molecule)
- RTN4 (reticulon 4)
- CADM4 (cell adhesion molecule 4)
- OLIG1 (oligodendrocyte transcription factor 1)
- NSFL1C (NSFL1 cofactor)
- ASPA (aspartoacylase)
- PMP2 (peripheral myelin protein 2)
- SOX10 (SRY-box transcription factor 10)
- OLIG2 (oligodendrocyte transcription factor 2)
- ELOVL7 (ELOVL fatty acid elongase 7)
- RTN4R (reticulon 4 receptor)
- NT5E (5'-nucleotidase ecto)
- PTPRZ1 (protein tyrosine phosphatase receptor type Z1)
- LINGO1 (leucine rich repeat and Ig domain containing 1)
- HYCC1 (hyccin PI4KA lipid kinase complex subunit 1)
- NKX2-2 (NK2 homeobox 2)
- ZNF185 (zinc finger protein 185 with LIM domain)
- CADM3 (cell adhesion molecule 3)
- ABCA8 (ATP binding cassette subfamily A member 8)
- GPR17 (G protein-coupled receptor 17)
- PADI2 (peptidyl arginine deiminase 2)
- NTN3 (netrin 3)
- KCNAB2 (potassium voltage-gated channel subfamily A regulatory beta subunit 2)
- TNR (tenascin R)
- NGFR (nerve growth factor receptor)
- NTN1 (netrin 1)
- CNTN6 (contactin 6)
- DAG1 (dystroglycan 1)
- GFAP (glial fibrillary acidic protein)
- NRCAM (neuronal cell adhesion molecule)
- ARHGEF10 (Rho guanine nucleotide exchange factor 10)
- SERINC5 (serine incorporator 5)
- NDRG1 (N-myc downstream regulated 1)
- HMGCS1 (3-hydroxy-3-methylglutaryl-CoA synthase 1)
- TDP1 (tyrosyl-DNA phosphodiesterase 1)
- GPM6B (glycoprotein M6B)
- LITAF (lipopolysaccharide induced TNF factor)
- JAM3 (junctional adhesion molecule 3)
- EDA (ectodysplasin A)
- SCN8A (sodium voltage-gated channel alpha subunit 8)
- CD9 (CD9 molecule)
- GDAP1 (ganglioside induced differentiation associated protein 1)
- SIRT2 (sirtuin 2)
- STX4 (syntaxin 4)
- SULT2B1 (sulfotransferase family 2B member 1)
- AEN (apoptosis enhancing nuclease)
- GJB6 (gap junction protein beta 6)
- SGCZ (sarcoglycan zeta)
- DACT2 (dishevelled binding antagonist of beta catenin 2)
- NTF3 (neurotrophin 3)
- CALM3 (calmodulin 3)
- CALM1 (calmodulin 1)
- CALM2 (calmodulin 2)
- CLIP3 (CAP-Gly domain containing linker protein 3)
- KIF1B (kinesin family member 1B)
- NCAM1 (neural cell adhesion molecule 1)
- ADGRG6 (adhesion G protein-coupled receptor G6)
- DRP2 (dystrophin related protein 2)
- ASB14 (ankyrin repeat and SOCS box containing 14)
- PADI4 (peptidyl arginine deiminase 4)
- CDH1 (cadherin 1)
- ETNK1 (ethanolamine kinase 1)
- CTSA (cathepsin A)
- DOCK7 (dedicator of cytokinesis 7)
- RANGRF (RAN guanine nucleotide release factor)
- CD4 (CD4 molecule)
- FGF17 (fibroblast growth factor 17)
- RAI1 (retinoic acid induced 1)
- GAN (gigaxonin)
- BDNF (brain derived neurotrophic factor)
- HNRNPA2B1 (heterogeneous nuclear ribonucleoprotein A2/B1)
- ANK3 (ankyrin 3)
- ALDH4A1 (aldehyde dehydrogenase 4 family member A1)
- CLDN19 (claudin 19)
- NCAN (neurocan)
- IGF1 (insulin like growth factor 1)
- LGALS7 (galectin 7)
- RAB3A (RAB3A, member RAS oncogene family)
- CERS2 (ceramide synthase 2)
- SELL (selectin L)
- RHOD (ras homolog family member D)
- PTEN (phosphatase and tensin homolog)
- KIF14 (kinesin family member 14)
- AKAP13 (A-kinase anchoring protein 13)
- ITGAD (integrin subunit alpha D)
- SLC25A37 (solute carrier family 25 member 37)
- PDGFRA (platelet derived growth factor receptor alpha)
- CAPNS1 (calpain small subunit 1)
- RAB24 (RAB24, member RAS oncogene family)
- WASL (WASP like actin nucleation promoting factor)
- FGF1 (fibroblast growth factor 1)
- SETX (senataxin)
- RPIA (ribose 5-phosphate isomerase A)
- YKT6 (YKT6 vesicular SNARE protein)
- ADGRE2 (adhesion G protein-coupled receptor E2)
- RBFOX1 (RNA binding fox-1 homolog 1)
- TSPO (translocator protein)
- HNRNPDL (heterogeneous nuclear ribonucleoprotein D like)
- OPHN1 (oligophrenin 1)
- KCNJ10 (potassium inwardly rectifying channel subfamily J member 10)
- VCAN (versican)
- HCG4P11 (HLA complex group 4 pseudogene 11)
- HLA-F (major histocompatibility complex, class I, F)

Gene list: myelin sheath
The cylindrical covering on the axons of some neurons; it consists of concentric layers of myelin, formed in the peripheral nervous system by the plasma membrane of Schwann cells, and in the central nervous system by oligodendrocytes. It is interrupted at intervals along its length by gaps known as nodes of Ranvier. Myelin is an electrical insulator that serves to speed the conduction of nerve impulses. (BRENDA Tissue and Enzyme Source Ontology, BTO_0000900)
